# PMC9649607-ACEL-21-e13716-s005.xlsx-S4E Dsb2 UP-Unnamed 23

Organism: Homo sapiens
Source: Enrichr library Rummagene signatures
Set type: gene sets mined from supplementary tables of open-access papers
Resource: https://rummagene.com/

Labelled up (211):
RAD50, DYNC2H1, CYP4B1, CRB1, CYP4X1, DNAH7, GSTA3, ATG2B, GLRX, UGT2A1, DNAH6, LAMC2, GALM, MUC16, CROCC2, NIPBL, SBF2, MYH14, H3-5, DENND2C, CATSPER1, CACNA1C, SLC16A6, GSTP1, MTOR,
COL7A1, LAMC3, TSSK2, UGT2A3, HMCN2, TTC3, SMG1, COCH, UGT2B7, MYH3, LAMA4, SBF1, DYNC1H1, MATN4, NOTCH1, IGSF10, UGT2B4, H3-3A, DENND2B, LRP6, CYP4F11, LAMA2, ACCSL, PALLD, COL20A1,
MYH13, PDS5B, LAMC1, UGT8, CHD9, CYP3A5, MYO5C, CHD8, DNAH8, UGT2B15, LRP4, MATN2, CYP4A22, OBSL1, MYH8, DNAH10, PCDH15, MYH7B, DNAH2, LAMA5, SPTBN5, LRP1B, SLC26A2, UGT2B11, UGT1A4,
CACNA1D, LRP5, HSPG2, LAMA3, BLTP1, MATN1, MYH9, UGT1A6, SLC26A9, DNAH17, CYP4F22, DNAH12, SPTB, SPTA1, SLC26A3, CYP4V2, SLC26A7, TSSK1B, UGT2B28, UGT1A5, TRRAP, PGP, DLK2, DNAH5, DNAH11,
CACNA1B, SLC26A5, SLC26A1, TSSK4, CACNA1F, WDFY4, PDXP, CD109, DNAH3, MYH10, MED13L, CEP250, GSTA1, VIT, GSTA5, OBSCN, SLC9A4, NOTCH3, CACNA1E, COL6A5, MYH15, SLC9A5, NALCN, CYP4F2, CYP4F3,
CRB2, MYH6, DSCAM, CHD7, CROCC, WDFY3, FBN2, SPTBN1, PDS5A, DNAH9, TBXAS1, SLC26A6, NOTCH4, UGT1A7, CACNA1A, SLC16A9, MYH2, TNFAIP6, TTN, UGT2B10, UGT1A9, UGT2B17, H3C15, SPTBN2, H3C14,
VPS13B, MYH4, CYP4F12, SLC26A4, SPTBN4, SLC16A4, H3C2, SLC9A2, DNAH14, DNAH1, VWA2, COL12A1, MFRP, LAMA1, UGT1A3, CUBN, MATN3, H3C13, MYH1, CHD6, SLC26A8, HMCN1, SPEG, MYPN, GSTA2,
SLC9A1, CYP3A43, SLC16A12, ACCS, CYP4A11, SLC16A10, HPGDS, TSSK6, TSSK3, SZT2, UGT1A8, ATG2A, MYO5B, DSCAML1, UGT2A2, SLC9A3, COL14A1, CACNA1S, DENND2D, DENND2A, COL6A3, NOTCH2, DLK1, MED13, TSSK1A,
LRP1, DLL3, MYH7, MYH11, MYO5A, UGT1A10, COL6A6, LRP2, FBN1, SLC16A14, SPTAN1

Study: PMC9649607
